Organism: Homo sapiens
Source: GenCC gene-disease validity submissions

Genes (1):
- DOCK7 (dedicator of cytokinesis 7): moderate (autosomal recessive, Ambry Genetics); strong (autosomal recessive, Labcorp Genetics (formerly Invitae)) PMID:19202056 PMID:24814191; supportive (autosomal recessive, Orphanet) PMID:24814191; strong (autosomal recessive, G2P) PMID:24814191; 1 more

Disease: developmental and epileptic encephalopathy, 23
Identifier: MONDO:0014371
